Set: GOBP_NEUTROPHIL_DIFFERENTIATION
Species: Homo sapiens
Database: MSigDB 2026.2.Hs, GO biological process
Description: neutrophil differentiation
Exact source: GO:0030223

Members (7):
LEF1, LBR, JAGN1, INPP5D, TRIB1, EVI2B, BAP1
